ribonucleoprotein complex localization
Macaca mulatta, Gene Ontology annotations

Any process in which a ribonucleoprotein complex is transported to, or maintained in, a specific location within a cell.

Identifier: GO:0071166
Synonyms: cellular ribonucleoprotein complex localization; establishment and maintenance of ribonucleoprotein complex localization; ribonucleoprotein complex localisation; RNP localization
Parent terms: is a cellular localization
Aspect: biological process
Evidence codes: IEA electronic annotation

Genes annotated directly (1):
- PRPF31 (pre-mRNA processing factor 31): involved in, IEA
